Relations of Homo sapiens DGKK in curated interaction databases, through Pathway Commons

DGKK interacts with H2BC9 (IntAct/BioGRID) [PMID 30021884]; LHX1 (IntAct/BioGRID) [PMID 35140242].